microRNA set: MAD2L1BP
Species: Homo sapiens
Database: miEAA, miRTarBase mature

microRNAs (2):
- hsa-miR-151a-5p
- hsa-miR-615-3p
